# TIMM22

Organism: Homo sapiens
Source: miEAA, miRTarBase mature

microRNAs (16):
hsa-miR-1245b-3p hsa-miR-1290 hsa-miR-183-5p hsa-miR-3185 hsa-miR-3915 hsa-miR-3928-3p hsa-miR-4436b-3p hsa-miR-4524b-3p hsa-miR-4632-5p hsa-miR-483-5p hsa-miR-605-3p hsa-miR-6735-5p hsa-miR-6879-5p hsa-miR-7151-5p hsa-miR-7843-5p hsa-miR-889-3p
